# Aplastic anemia

Organism: Homo sapiens
Source: Enrichr library PheWeb 2019
Set type: genes mapped to variants associated with a trait
Resource: http://pheweb.sph.umich.edu/

Genes (21):
- AC093802.1
- ACO1 (aconitase 1)
- CCDC179 (coiled-coil domain containing 179)
- CTDP1 (CTD phosphatase 1)
- DEFB1 (defensin beta 1)
- DRD1 (dopamine receptor D1)
- EPHA5 (EPH receptor A5)
- FAH (fumarylacetoacetate hydrolase)
- GIMAP2 (GTPase, IMAP family member 2)
- GIMAP6 (GTPase, IMAP family member 6)
- GORAB (golgin, RAB6 interacting)
- LTF (lactotransferrin)
- MSH2 (mutS homolog 2)
- NCAM2 (neural cell adhesion molecule 2)
- NPAS2 (neuronal PAS domain protein 2)
- RP11-410N8.4
- RPL31 (ribosomal protein L31)
- SLC8A3 (solute carrier family 8 member A3)
- TBC1D8 (TBC1 domain family member 8)
- UBE2D1 (ubiquitin conjugating enzyme E2 D1)
- ZEB2 (zinc finger E-box binding homeobox 2)
